# methylglyoxal synthase activity

Organism: Gallus gallus
Source: Gene Ontology annotations
Aspect: molecular function
Evidence codes: IEA electronic annotation; ISS sequence or structural similarity

Catalysis of the reaction: glycerone phosphate = methylglyoxal + phosphate.

Genes annotated directly (1):
- TPI1 (triosephosphate isomerase 1): enables, IEA; ISS

Identifier: GO:0008929
Parent terms: is a carbon-oxygen lyase activity, acting on phosphates
